JUN kinase activity
Mus musculus, Gene Ontology annotations

Catalysis of the reaction: JUN + ATP = JUN phosphate + ADP. This reaction is the phosphorylation and activation of members of the JUN family, a gene family that encodes nuclear transcription factors.

Identifier: GO:0004705
Synonyms: JNK
Parent terms: is a MAP kinase activity
Aspect: molecular function
Evidence codes: IBA biological aspect of ancestor; IDA direct assay; IEA electronic annotation; ISO sequence orthology; ISS sequence or structural similarity

Genes annotated directly (3):
- Mapk10 (mitogen-activated protein kinase 10): enables, IDA PMID:9349820; IBA; ISO; IEA
- Mapk8 (mitogen-activated protein kinase 8): enables, IDA PMID:10811224; IDA PMID:12646564; IDA PMID:15579909; IDA PMID:19289495; 5 more
- Mapk9 (mitogen-activated protein kinase 9): enables, IDA (part of inflammatory response to wounding; part of positive regulation of cytokine production involved in inflammatory response; occurs in keratinocyte; occurs in cytoplasm) PMID:27830702; IBA; ISO; IEA; 1 more
